acetate metabolic process
Escherichia coli K-12, Gene Ontology annotations

The chemical reactions and pathways involving acetate, the anion of acetic acid.

Identifier: GO:0006083
Synonyms: acetate metabolism
Parent terms: is a monocarboxylic acid metabolic process
Child terms with annotated genes: acetate biosynthetic process (2); mixed acid fermentation (5); acetate catabolic process (2)
Aspect: biological process
Evidence codes: IBA biological aspect of ancestor; IEA electronic annotation; IMP mutant phenotype

Genes annotated directly (4):
- pta (phosphate acetyltransferase): involved in, IMP PMID:21941
- scpC (propionyl-CoA:succinate CoA transferase): involved in, IEA; IBA
- tdcD (propionate kinase): involved in, IBA
- ackA (acetate kinase): involved in, IMP PMID:21941; IBA

Further genes annotated to more specific terms (6):
- acs (acetyl-CoA synthetase (AMP-forming))
- adhE (fused acetaldehyde-CoA dehydrogenase and Fe-dependent alcohol dehydrogenasealdehyde/alcohol dehydrogenase AdhE)
- dcuC (anaerobic C4-dicarboxylate transporter DcuC)
- focA (formate channel FocA)
- focB (formate channel FocB)
- ldhA (D-lactate dehydrogenase)
